# positive regulation of somatic stem cell population maintenance (GO:1904674)

Organism: Mus musculus
Source: miEAA, GO Annotations indirect mature

microRNAs (12):
- mmu-miR-20a-5p
- mmu-miR-694
- mmu-miR-883b-3p
- mmu-miR-1191a
- mmu-miR-883a-3p
- mmu-miR-1948-3p
- mmu-miR-203-3p
- mmu-miR-24-3p
- mmu-miR-3061-3p
- mmu-miR-92a-3p
- mmu-miR-5110
- mmu-miR-3093-5p
